GO term: fluoride channel activity
Species: Rattus norvegicus
Database: Gene Ontology annotations
Description: Enables the energy-independent facilitated diffusion of a fluoride ion through a transmembrane aqueous pore or channel.
Identifier: GO:0062054
Parent terms: is a monoatomic anion channel activity; is a fluoride transmembrane transporter activity
Aspect: molecular function
Evidence codes: IEA electronic annotation; ISO sequence orthology

Genes annotated directly (1):
- Mfsd8 (major facilitator superfamily domain containing 8): enables, IEA; ISO
